Organism: Canis lupus familiaris
Source: Gene Ontology annotations
Aspect: cellular component
Evidence codes: IEA electronic annotation

Genes annotated directly (1):
- PGGT1B: part of, IEA

GO term: CAAX-protein geranylgeranyltransferase complex
A heterodimeric enzyme, composed of an alpha and a beta subunit. Participates in the post-translational C-terminal modification of several small GTPases, allowing their targeting to the membrane.
Identifier: GO:0005953
Parent terms: is a intracellular protein-containing complex; is a transferase complex
